Organism: Homo sapiens
Source: GenCC gene-disease validity submissions

Genes (1):
- CYLD (CYLD lysine 63 deubiquitinase): supportive (autosomal dominant, Orphanet) PMID:19462465

Disease: familial multiple trichoepithelioma
Identifier: MONDO:0011114
